Ulva prolifera: curated Gene Ontology annotations
Source: UniProt-GOA
Evidence codes: EXP inferred from experiment; IC inferred by curator; IDA direct assay; IEP expression pattern; ISS sequence or structural similarity

cellular response to nitrite (biological process, GO:0071250)
- A0A286R227 (Nitrate reductase [NADH]): involved in, IEP PMID:28650572

nitrate metabolic process (biological process, GO:0042126)
- A0A286R227: involved in, IEP PMID:28650572; involved in, IC PMID:29371148

FAD binding (molecular function, GO:0071949)
- A0A286R227: enables, IDA PMID:29371148

molybdenum ion binding (molecular function, GO:0030151)
- A0A286R227: enables, ISS

molybdopterin cofactor binding (molecular function, GO:0043546)
- A0A286R227: enables, ISS

nitrate reductase (NADH) activity (molecular function, GO:0009703)
- A0A286R227: enables, EXP PMID:29371148

nitrate reductase activity (molecular function, GO:0008940)
- A0A286R227: enables, IDA PMID:29371148
